# CDKL1 (cyclin dependent kinase like 1)

Organism: Homo sapiens
Source: KEA3, GTEx.coexp library
Content: genes co-expressed with the kinase across GTEx samples

Co-expressed genes (300):
ATP11C, HTR7P1, EPS8, STK26, TENT2, CEP135, NUP54, LINC02310, CORO1C, PDCL, STAG2, RBM43, MOB1A, ZNF155, DIO3OS, ANKFY1, PARP11, XPC, GTF2H2C, TRIM56, SP3, ZNF383, LBR, DDX18, SRFBP1,
ASB7, BTBD7, SMG1P5, HOXD4, TACC1, RAP1B, DUSP12, TANK, DCLRE1B, DET1, ZNF670-ZNF695, ZBTB24, PBX1, ZNF611, ARHGAP6, ABCC4, PWP1, MCMBP, ZNF765, PAK2, EEF1A1, STAT5A, IQGAP1, KIRREL1, CWF19L2,
LSM14A, ERICH1, PBRM1, BFAR, ZNF805, DSE, ZNF224, RBPJ, DEK, PXDN, TAF1, YTHDF3, TBC1D2B, TWIST2, USP8, SLC25A24, GJC1, TGFBR3, RAP2C-AS1, CHAMP1, CRK, HOXD9, CCBE1, ZNF84, DCLRE1C,
RECQL, ZC3HAV1L, HOXD8, ZNF354C, SLC35E2A, GLI3, BNC2-AS1, NIPBL, RAB11FIP2, ZNF654, BOD1L1, ZDHHC7, ZNF669, JAK1, ZNF225, SMCR8, SYF2, CASP8AP2, HOXA10, ZNF45, MAMDC2, TMEM200B, TSHZ3, SETMAR, BNIP3L,
COMMD2, CDC42EP3, FHIP2A, CEP89, UBXN7, EVC2, UTP23, CDYL, UVRAG, RAI2, MIS18BP1, POLR1F, UTP14A, ELF1, WRN, ZNF845, PIEZO1, SLC7A6OS, ZNF343, HAUS2, BNIP2, COL5A2, DOCK11, VGLL3, LAMC1-AS1,
STON1, ROCK2, FNIP1, WDFY1, REV3L, ADGRA2, TBC1D1, ARNT, AZI2, ZBTB8A, KLF7, OSR2, WASHC4, GNL3L, RAB23, ZNF26, ZNF791, CPM, TAF2, PLEKHM3, STAG1, GPR161, MDFIC, MITF, MRE11,
RAP2C, FRMD6-AS2, SETBP1, GPR146, MAP4K5, BICRAL, DTWD1, SLFN12, SMNDC1, SCAF11, UBE2Q2P1, WARS2-AS1, ZNF322, HAUS1, PROX2, ERCC6L2, SRSF10, BNC2, HOXD3, ZNF701, TRPC4, TEAD1, SLC37A3, OLFML3, JAZF1,
AKAP10, ZZZ3, PRIMPOL, ANAPC1, ZNF597, ANTXR2, AIRIM, ZNF501, CCDC50, COL6A1, ZNF665, PDP2, NID1, DNAJC13, SNTB2, SHPRH, METTL4, SMARCE1, PRDM4, SYNE3, VIRMA, POLR1E, ATXN3, MED13L, ALG11,
XRN2, HPS3, AFF1, TMEM200A, SPART-AS1, ZC3H7A, PARVA, SCAF8, PCDH18, HOXA6, WASHC2C, PARD3B, ZNF773, KLHL9, ZNF813, QNG1, ZSCAN23, TAF1A, ZBED6, XYLT1, SERPINE3, PRKD3, ZBTB2, SNX2, ZNF317,
IRS1, ANXA6, LIPI, ISY1, ZNF699, HCG11, HOXD11, CDC73, CAV1, EIF2S3, TOR1A, NSMAF, ALG10B, EIF2D, CDC27, HOXA10-AS, PDS5B, BTN2A3P, ATG5, MKLN1, THG1L, CGGBP1, ZFX, NPAT, ZNF333,
EPC2, RSL1D1, ZNF93, UTP25, RAD51B, SLC30A6, FAT4, HOXA13, VPS13B, HOXA11, TAF1B, ZNF740, CITED2, MMP14, TGFBRAP1, USP34, HOXD10, TMEM64, BLOC1S5, ING3, SBF2, PNRC2, PHC3, MTX3, PIK3CA,
ZEB1, ADAMTS5, ICE1, WDR70, HOXD13, NUP160, CWC22, THOC2, DPYD, MED1, ABRAXAS1, ADPRM, ANKRA2, SYTL4, TGS1, RGS10, ZNF136, SEC14L1P1, ZNF148, UPF2, JCAD, DDX6, HMGN4, LINC00910, LAMC1
